Organism: Homo sapiens
Source: ChEA3 tissue library, muscle
Content: genes co-expressed with the factor in samples of this tissue

Co-expressed genes (300):
HOXD13, NKX2-8, ZIC5, CRYGD, RPS2, NKX2-4, ZIC2, BARHL2, YWHAE, PRDM13, PARP1, MAP7D2, KLRG2, CKMT1B, CAMKV, RRP1B, HMGN2, CDC25A, MAGEB2, SPDYC, CKMT1A, NMU, CDC7, NKRF, E2F6P4,
RNF138, EXO1, MNX1, RPS4X, RADX, MZT1, DHFR, NKX2-2, HMX2, PDX1, RBM11, SLAIN1, RP11-819M15.2, RP5-862P8.2, SFTA3, RFC5, PRELID1P1, FOXG1, DLX4, RFC3, PTGES3, SP9, HEY1, LBR, HPRT1,
MYBL2, AC007919.18, FOXB1, NCAPD3, USP1, PLAC1, SMC1A, DMBX1, RRM2P3, IRS4, CDC45, PYGL, FANCI, MIS18A, NCAPG2, XRCC6, BLM, FOXRED2, CDC6, ASF1B, DUSP9, SCML2, RUMY4, CDT1, RP6-24A23.6,
RNASEH2A, NKX2-1, CRYGFP, GLO1, H2BW1, NUP205, ZBTB33, RPSA, FOXC1, GFI1, POLA2, SERBP1, RFC2, HMGN1P35, SMIM45, TP73, COCH, HMX1, BEX5, MAD2L1, CCT4, MCM4, AD000091.3, C1QBP, NUP210,
AC091654.7, AP000936.1, MCM2, CALCB, SRP9, CSNK1E, GLA, GLB1L2, RAD54L, RBBP4, E2F2, ZWINT, ALG6, DARS2, TIMELESS, HNRNPA2B1, DTL, AGK, NUP62CL, ESX1, SNRPB, RP11-423H2.1, RPL7A, DCLRE1A, RDM1,
UTF1, GSTM3P1, HAUS6, HNRNPA1, FANCD2, PSAT1P1, SLC27A2, RUMY2, ANKRD34B, HDAC1, FANCA, POU3F2, HMGN2P6, EEF1G, MCM10, HMGN2P31, CD19, NCAPH, MCM6, GLDC, PCNA, ZCCHC12, MCM7, NUP133, RPL36A,
GEMIN4, CDCA5, MAPK8IP2, RAB6D, CDCA7, FEN1, BORA, BCOR, PPP1R8, BEND4, TICRR, MCIDAS, PRPS1, NDC1, SSRP1, RUMY1, RPA2, PRR14, CNOT6, ESPL1, NEMP1, GINS1, PSPC1P2, PMAIP1, GMNN,
RAD51AP1, AK2, BIRC5, GART, ZBED10P, CCDC117, ERCC6L, RP11-889L3.4, HSP90AA1, LARGE2, CSE1L, INTS14, GNAZ, RPL7L1, CDK2, MYT1, FOXM1, UPF3B, CBY2, RRM1, RP11-746P2.3, CASP2, ZIC3, FBXO5, GPRIN1,
DEK, SASS6, TOMM20, CNPY1, CARMIL3, ARRB2, NUCKS1, SLC35B4, PAICS, SYNGR4, RBBP7, KRT222, EIF5AL1, MCM3, GINS2, PKN3, SPINK2, CDK1, HOXA5, SHISA8, C9orf40, CENPH, MDC1, DDX12P, PPM1E,
DEPDC1, RPL4, FMR1, SCML1, PRIM1, PKMYT1, RHOXF1P3, CKB, TROAP, JPT2, BRCA1, TUBG1, HOXD10, MTFR2, RHBDL3, RP5-1009N12.1, CITED1, CKAP2, CCT7, HASPIN, ERO1B, FAM199X, DONSON, CKS1BP3, MSH2,
FIGNL1, EME1, CENPU, ISL2, PRPF19, DSN1, TAF5L, EEF2, PRC1, HOXC13, HNRNPA1P26, FBL, TUBA1B, INTS7, ZNF24, RPRD1A, LMX1B, RRM2, PABIR2, TFAM, RP11-665C16.8, GPS2P1, TCOF1, HMGN2P18, HNRNPA3,
PRR5-ARHGAP8, NUSAP1, RHOV, EDARADD, RNF40, RPL39, HMGN1, AURKB, HMGB3P6, TMEM106C, GTPBP3, HOXB9, RPA1, ARF1, RP11-599J14.2, MAGEB18, RUMY3, HBQ1, RPL29, RPL8, NUP160, RECQL4, RCC2, RP11-137J7.3, YTHDF2

Transcription factor: EN2 (engrailed homeobox 2)
